Relations of Homo sapiens MAFF in MSigDB transcription factor motif sets, through Pathway Commons

MAFF has its expression controlled by ARNT; ATF1; ATF2; ATF3; CREB1; E4F1; FOXC1; FOXF2; FOXJ1; FOXO1; FOXO3; FOXO4; JUN; LEF1; MYC; NFE2; PAX4; POU1F1; SP1; SREBF1; STAT3; STAT5A; STAT5B.